GO term: negative regulation of calcium ion transport into cytosol
Species: Bos taurus
Database: Gene Ontology annotations
Description: Any process that decreases the rate of the directed movement of calcium ions into the cytosol of a cell. The cytosol is that part of the cytoplasm that does not contain membranous or particulate subcellular components.
Identifier: GO:0010523
Parent terms: is a regulation of calcium ion transport into cytosol; is a negative regulation of cytosolic calcium ion concentration; is a negative regulation of calcium ion transmembrane transport
Regulates: negatively regulates calcium ion transport into cytosol
Aspect: biological process
Evidence codes: IEA electronic annotation

Genes annotated directly (1):
- EPO (erythropoietin): involved in, IEA
